# Sec61 translocon complex

Organism: Mus musculus
Source: Gene Ontology annotations
Aspect: cellular component
Evidence codes: IBA biological aspect of ancestor; IDA direct assay; IEA electronic annotation; ISO sequence orthology

A translocon complex that contains a core heterotrimer of conserved alpha, beta and gamma subunits, and may contain additional proteins (translocon-associated proteins or TRAPs); in budding yeast the core proteins are Sec61p, Sbh1p, and Sss1p. The Sec61 translocon complex functions in cotranslational and posttranslational translocation events.

Genes annotated directly (6):
- Arl6ip1 (ADP-ribosylation factor-like 6 interacting protein 1): part of, IDA PMID:10508919
- Sec61a1 (SEC61 translocon subunit alpha 1): part of, IBA; IEA; ISO
- Sec61a2 (SEC61 translocon subunit alpha 2): part of, IBA
- Sec61b (SEC61 translocon subunit beta): part of, IEA; IBA; ISO
- Sec61g (SEC61 translocon subunit gamma): part of, ISO
- Ssr4 (signal sequence receptor, delta): part of, ISO

Identifier: GO:0005784
Parent terms: is a translocon complex
